# KMT5C

Organism: Homo sapiens
Source: miEAA, miRTarBase mature

microRNAs (2):
hsa-miR-29a-3p, hsa-miR-29c-3p
